Organism: Homo sapiens
Source: Harmonizome dataset HMDB Metabolites of Enzymes
Set type: metabolite
Association: protein-metabolite associations by manual literature curation
Measurement: association by literature curation

Genes (34):
- APOA1 (apolipoprotein A1)
- APOA4 (apolipoprotein A4)
- APOA5 (apolipoprotein A5)
- APOB (apolipoprotein B)
- APOC3 (apolipoprotein C3)
- APOE (apolipoprotein E)
- CD36 (CD36 molecule (CD36 blood group))
- CEL (carboxyl ester lipase)
- CES1 (carboxylesterase 1)
- CETP (cholesteryl ester transfer protein)
- CPT1A (carnitine palmitoyltransferase 1A)
- CPT1B (carnitine palmitoyltransferase 1B)
- CPT2 (carnitine palmitoyltransferase 2)
- DGAT1 (diacylglycerol O-acyltransferase 1)
- DGAT2 (diacylglycerol O-acyltransferase 2)
- LIPA (lipase A, lysosomal acid type)
- LIPC (lipase C, hepatic type)
- LIPE (lipase E, hormone sensitive type)
- LIPF (lipase F, gastric type)
- LIPG (lipase G, endothelial type)
- LPL (lipoprotein lipase)
- MGLL (monoglyceride lipase)
- MOGAT1 (monoacylglycerol O-acyltransferase 1)
- MOGAT2 (monoacylglycerol O-acyltransferase 2)
- MOGAT3 (monoacylglycerol O-acyltransferase 3)
- MTTP (microsomal triglyceride transfer protein)
- P4HB (prolyl 4-hydroxylase subunit beta)
- PLB1 (phospholipase B1)
- PNLIP (pancreatic lipase)
- PNLIPRP1 (pancreatic lipase related protein 1)
- PNLIPRP2 (pancreatic lipase related protein 2 (gene/pseudogene))
- PNPLA3 (patatin like domain 3, 1-acylglycerol-3-phosphate O-acyltransferase)
- PNPLA4 (patatin like domain 4, phospholipase and triacylglycerol lipase)
- SLC27A1 (solute carrier family 27 member 1)

Gene set: TG(18:3(6Z,9Z,12Z)/20:5(5Z,8Z,11Z,14Z,17Z)/18:3(6Z,9Z,12Z))
Link: http://www.hmdb.ca/metabolites/HMDB53209
